Organism: Homo sapiens
Source: miEAA, miRWalk GO mature

microRNAs (88):
hsa-let-7a-5p hsa-let-7b-5p hsa-let-7c-5p hsa-let-7e-5p hsa-miR-1-3p hsa-miR-100-5p hsa-miR-103a-3p hsa-miR-106b-5p hsa-miR-10a-5p hsa-miR-122-5p hsa-miR-1226-3p hsa-miR-1229-3p hsa-miR-124-3p hsa-miR-125a-5p hsa-miR-125b-5p hsa-miR-1260a hsa-miR-1260b hsa-miR-1301-3p hsa-miR-1303 hsa-miR-138-5p hsa-miR-141-3p hsa-miR-145-5p hsa-miR-146a-5p hsa-miR-149-5p hsa-miR-151a-3p
hsa-miR-155-5p hsa-miR-16-5p hsa-miR-17-5p hsa-miR-181a-5p hsa-miR-181b-5p hsa-miR-182-5p hsa-miR-185-5p hsa-miR-186-5p hsa-miR-18a-3p hsa-miR-1914-5p hsa-miR-192-5p hsa-miR-193b-3p hsa-miR-196a-5p hsa-miR-197-3p hsa-miR-19a-3p hsa-miR-19b-3p hsa-miR-200b-3p hsa-miR-203a-3p hsa-miR-205-5p hsa-miR-208a-3p hsa-miR-21-5p hsa-miR-215-5p hsa-miR-218-5p hsa-miR-22-3p hsa-miR-23a-3p
hsa-miR-23b-3p hsa-miR-24-3p hsa-miR-25-3p hsa-miR-26b-5p hsa-miR-30a-5p hsa-miR-30c-5p hsa-miR-31-5p hsa-miR-32-5p hsa-miR-320a-3p hsa-miR-324-3p hsa-miR-324-5p hsa-miR-326 hsa-miR-330-3p hsa-miR-331-3p hsa-miR-335-5p hsa-miR-342-5p hsa-miR-346 hsa-miR-34b-5p hsa-miR-362-5p hsa-miR-423-5p hsa-miR-424-5p hsa-miR-425-5p hsa-miR-4324 hsa-miR-454-3p hsa-miR-484
hsa-miR-532-3p hsa-miR-615-3p hsa-miR-7-5p hsa-miR-760 hsa-miR-766-3p hsa-miR-877-3p hsa-miR-877-5p hsa-miR-9-5p hsa-miR-92a-3p hsa-miR-93-5p hsa-miR-96-5p hsa-miR-98-5p hsa-miR-99a-5p

microRNA set: GO0003712 transcription cofactor activity
